Organism: Homo sapiens
Source: Harmonizome dataset DISEASES Text-mining Gene-Disease Association Evidence Scores
Set type: disease
Association: gene-disease associations from automated text-mining of biomedical literature
Measurement: association by text-mining

Genes (205):
MUC2, KRT7, MUC5B, MUC1, PTPRE, KRT20, MBD2, BICC1, KRT19, AFP, TP53, SHTN1, TMC5, CDH1, KRAS, CDX2, GOPC, S100P, NRAS, IDH1, GPC3, HRAS, MUC6, NAE1, FAR2,
ROS1, VEGFC, RASGEF1A, SMYD3, RABGAP1L, IDH2, UBE2M, CDH17, MUC4, TMEM11, CXXC1, TACC3, CCND1, ERRFI1, SHC3, IL12A, ALPG, ALPP, ALPL, PER1, UBA3, SLC7A6, RAD51AP1, AHCYL1, PGRMC1,
ITIH1, FHL1, TFF1, CHST4, CKAP4, SLC38A1, CDH2, AQP1, AGR3, ASXL1, MMP7, TEP1, EGFR, MET, ERBB2, ASPH, MDM2, PER3, NOTCH1, VSIG4, ABCC3, GGT2P, SAV1, ABCC11, L1CAM,
PER2, ALB, PROM1, SFN, USP14, ABCC1, MUC13, GPRC5A, CEACAM8, EPCAM, MMP9, PTGS2, TNC, BTC, PDLIM7, CD34, SMAD4, SMUG1, GOT1, MLH1, ELOB, F2, SPP1, CLEC3A, FXYD3,
CLEC2B, FBN2, HMGA1, GOT2, FGFR2, ABCG2, GGT1, UGT2B11, SLC43A2, CLEC10A, KRT8, MAGEA3, CLDN18, BMX, RPS6KB2, CLDN4, DPYD, MIB1, GPR17, NCAM1, ZNF135, EZH2, CXCL5, RASSF1, UGT2B4,
GNAS, FABP5, RERE, CA10, ABCB1, HOMER1, ANKK1, BIRC5, PCNA, WNT3, RGMB, PTEN, HDGF, DCT, LYVE1, ABCB11, OGG1, LGALS3, FSCN1, BGN, CD44, AKT1, PSMD10, CAPNS1, MIR214,
CDKN2A, ANXA1, MTSS1, EIF4EBP1, MSH2, PCYT1A, NEUROG1, ABCB4, LHB, MIR22, PIK3CA, CHFR, SHC2, SLC7A5, BMI1, FASLG, ITGA2, ANXA2, RNGTT, ROBO1, CEACAM5, H3-7, EHF, YAP1, CDKN1B,
H3-3A, H3-3B, STAT3, FAXDC2, MUC16, PTK7, LAMC2, CLDN11, EBAG9, WNT2, HOXA1, CD151, LGALS1, DEFB1, MMP2, RECK, CHRM3, TCF4, RCC1, MARS1, NCOA1, COX5A, TPH1, CDKN2B, TYRO3,
SDHB, NGF, IVL, DNMT1, CXCR4

Set: intrahepatic cholangiocarcinoma
